tight junction
Macaca mulatta, Gene Ontology annotations

A cell-cell junction that seals cells together in an epithelium in a way that prevents even small molecules from leaking from one side of the sheet to the other.

Identifier: GO:0070160
Synonyms: occluding cell junction; occluding junction
Parent terms: is a cell-cell junction
Child terms with annotated genes: bicellular tight junction (108); tricellular tight junction (4)
Aspect: cellular component
Evidence codes: IEA electronic annotation

Genes annotated directly (2):
- CRB3 (crumbs cell polarity complex component 3): is active in, IEA
- MAGI3 (membrane associated guanylate kinase, WW and PDZ domain containing 3): is active in, IEA

Genes annotated directly: located in, IEA (30):
- ACTB (actin beta)
- CDC45 (cell division cycle 45)
- CLDN1 (claudin 1)
- CLDN11 (claudin 11)
- CLDN12 (claudin 12)
- CLDN15 (claudin 15)
- CLDN16 (claudin 16)
- CLDN18 (claudin 18)
- CLDN19 (claudin 19)
- CLDN20 (claudin 20)
- CLDN25 (claudin 25)
- CLDN3 (claudin 3)
- CLDN4 (claudin 4)
- CLDND1 (claudin domain containing 1)
- EPHA2 (EPH receptor A2)
- F11R (F11 receptor)
- F6Z8S4
- GJA1 (gap junction protein alpha 1)
- ILDR1 (immunoglobulin like domain containing receptor 1)
- ILDR2 (immunoglobulin like domain containing receptor 2)
- JAM3 (junctional adhesion molecule 3)
- LSR (lipolysis stimulated lipoprotein receptor)
- LUZP1 (leucine zipper protein 1)
- MAP3K1 (mitogen-activated protein kinase kinase kinase 1)
- MARVELD2 (MARVEL domain containing 2)
- OCLN (occludin)
- PATJ (PATJ crumbs cell polarity complex component)
- TJP1 (tight junction protein 1)
- TJP2 (tight junction protein 2)
- TJP3 (tight junction protein 3)

Further genes annotated to more specific terms (84):
- CLMP (CXADR like membrane protein)
- CDK4 (cyclin dependent kinase 4)
- DLG1 (discs large MAGUK scaffold protein 1)
- A0A5F7ZUN3
- PALS1 (protein associated with LIN7 1, MAGUK p55 family member)
- WNK4 (WNK lysine deficient protein kinase 4)
- MPP7 (MAGUK p55 scaffold protein 7)
- CYTH1 (cytohesin 1)
- ECT2 (epithelial cell transforming 2)
- WWTR1 (WW domain containing transcription regulator 1)
- CDH5 (cadherin 5)
- WNK3 (WNK lysine deficient protein kinase 3)
- CYTH3 (cytohesin 3)
- CXADR (CXADR Ig-like cell adhesion molecule)
- SYMPK (symplekin scaffold protein)
- UBN1 (ubinuclein 1)
- AMOT (angiomotin)
- RAP2B (RAP2B, member of RAS oncogene family)
- PDCD6IP (programmed cell death 6 interacting protein)
- CCND1 (cyclin D1)
- RAP2C (RAP2C, member of RAS oncogene family)
- CGNL1 (cingulin like 1)
- ARHGEF2 (Rho/Rac guanine nucleotide exchange factor 2)
- VAPA (VAMP associated protein A)
- TGFBR1 (transforming growth factor beta receptor 1)
- PARD6B (par-6 family cell polarity regulator beta)
- CLDN6 (claudin 6)
- RAPGEF2 (Rap guanine nucleotide exchange factor 2)
- FRMD4A (FERM domain containing 4A)
- POPDC2 (popeye domain cAMP effector 2)
- MAGI2 (membrane associated guanylate kinase, WW and PDZ domain containing 2)
- LIN7A (lin-7 homolog A, crumbs cell polarity complex component)
- JAM2 (junctional adhesion molecule 2)
- MPDZ (multiple PDZ domain crumbs cell polarity complex component)
- CLDN23 (claudin 23)
- RIGI (RNA sensor RIG-I)
- RPGRIP1L (RPGRIP1 like)
- RAB13 (RAB13, member RAS oncogene family)
- APC (APC regulator of WNT signaling pathway)
- ANK3 (ankyrin 3)
- EPCAM (epithelial cell adhesion molecule)
- CLDN7 (claudin 7)
- TBCD (tubulin folding cofactor D)
- YAP1 (Yes1 associated transcriptional regulator)
- CLDN24 (claudin 24)
- POPDC1 (popeye domain cAMP effector 1)
- PARD6A (par-6 family cell polarity regulator alpha)
- CLDN5 (claudin 5)
- ARHGAP17 (Rho GTPase activating protein 17)
- TRAF4 (TNF receptor associated factor 4)
- CLDN8 (claudin 8)
- ACTN1 (actinin alpha 1)
- POF1B (POF1B actin binding protein)
- OCEL1 (occludin/ELL domain containing 1)
- CLDN14 (claudin 14)
- FZD5 (frizzled class receptor 5)
- CLDN22 (claudin 22)
- CGN (cingulin)
- SH3BP1 (SH3 domain binding protein 1)
- IGSF5 (immunoglobulin superfamily member 5)
- STRN (striatin)
- CCDC85C (coiled-coil domain containing 85C)
- FRMPD2 (FERM and PDZ domain containing 2)
- MARVELD3 (MARVEL domain containing 3)
- NPHP1 (nephrocystin 1)
- ASH1L (ASH1 like histone lysine methyltransferase)
- PRKCZ (protein kinase C zeta)
- POPDC3 (popeye domain cAMP effector 3)
- ESAM (endothelial cell adhesion molecule)
- MAGI1 (membrane associated guanylate kinase, WW and PDZ domain containing 1)
- CARD14 (caspase recruitment domain family member 14)
- AMOTL1 (angiomotin like 1)
- LIN7B (lin-7 homolog B, crumbs cell polarity complex component)
- CTNNB1 (catenin beta 1)
- VASP (vasodilator stimulated phosphoprotein)
- CLDN10 (claudin 10)
- PARD3B (par-3 family cell polarity regulator beta)
- PARD6G (par-6 family cell polarity regulator gamma)
- LIN7C (lin-7 homolog C, crumbs cell polarity complex component)
- SIPA1L3 (signal induced proliferation associated 1 like 3)
- FRMD4B (FERM domain containing 4B)
- JAML (junction adhesion molecule like)
- PARD3 (par-3 family cell polarity regulator)
- USP53 (ubiquitin specific peptidase 53)
